GO term: positive regulation of ERAD pathway
Species: Rattus norvegicus
Database: Gene Ontology annotations
Description: Any process that activates or increases the frequency, rate or extent of ERAD pathway.
Identifier: GO:1904294
Synonyms: positive regulation of endoplasmic reticulum-associated degradation; up regulation of endoplasmic reticulum-associated degradation; up regulation of ERAD pathway; up-regulation of endoplasmic reticulum-associated degradation; up-regulation of ERAD pathway; upregulation of endoplasmic reticulum-associated degradation
Parent terms: is a positive regulation of proteasomal protein catabolic process; is a regulation of ERAD pathway; is a positive regulation of response to endoplasmic reticulum stress
Regulates: positively regulates ERAD pathway
Aspect: biological process
Evidence codes: IBA biological aspect of ancestor; IEA electronic annotation; IMP mutant phenotype; ISO sequence orthology; ISS sequence or structural similarity

Genes annotated directly (6):
- Atxn3 (ataxin 3): involved in, IBA; ISO
- Rnf185 (ring finger protein 185): involved in, ISS; IEA; ISO
- Rnft2 (ring finger protein, transmembrane 2): involved in, IEA
- Tmem259 (transmembrane protein 259): involved in, IBA; IEA; ISO
- Tmem67 (transmembrane protein 67): involved in, IMP PMID:19815549
- Ubqln1 (ubiquilin 1): involved in, ISS; ISO

Genes annotated directly: involved in, ISO (5):
- Bcap31 (B-cell receptor-associated protein 31)
- Cav1 (caveolin 1)
- Sgta (small glutamine rich tetratricopeptide repeat co-chaperone alpha)
- Usp13 (ubiquitin specific peptidase 13)
- Bag6 (BAG cochaperone 6)

Genes annotated directly: involved in, IEA; ISO (6):
- Herpud1 (homocysteine inducible ER protein with ubiquitin like domain 1)
- Rnft1 (ring finger protein, transmembrane 1)
- Sik2 (salt-inducible kinase 2)
- Stub1 (STIP1 homology and U-box containing protein 1)
- Tmx1 (thioredoxin-related transmembrane protein 1)
- Ubqln2 (ubiquilin 2)
